Gene list: golgi stack
Species: Homo sapiens
Database: Harmonizome dataset COMPARTMENTS Curated Protein Localization Evidence Scores
Description: The set of thin, flattened membrane-bounded compartments, called cisternae, that form the central portion of the Golgi complex. The stack usually comprises cis, medial, and trans cisternae; the cis- and trans-Golgi networks are not considered part of the stack. (Gene Ontology, GO_0005795)
Set type: cellular component
Association: protein-cellular component associations by integrating evidence from manual literature curation
Measurement: association by literature curation

Genes (86):
- RAB14 (RAB14, member RAS oncogene family)
- GALNT1 (polypeptide N-acetylgalactosaminyltransferase 1)
- SGMS1 (sphingomyelin synthase 1)
- CLN3 (CLN3 lysosomal/endosomal transmembrane protein, battenin)
- PITPNM1 (phosphatidylinositol transfer protein membrane associated 1)
- ARAP1 (ArfGAP with RhoGAP domain, ankyrin repeat and PH domain 1)
- B4GALT6 (beta-1,4-galactosyltransferase 6)
- FUT1 (fucosyltransferase 1 (H blood group))
- FUT3 (fucosyltransferase 3 (Lewis blood group))
- FUT4 (fucosyltransferase 4)
- FUT5 (fucosyltransferase 5)
- FUT6 (fucosyltransferase 6)
- FUT7 (fucosyltransferase 7)
- GOLGA5 (golgin A5)
- NCS1 (neuronal calcium sensor 1)
- MARCHF9 (membrane associated ring-CH-type finger 9)
- MARCHF4 (membrane associated ring-CH-type finger 4)
- PSENEN (presenilin enhancer, gamma-secretase subunit)
- ZFYVE1 (zinc finger FYVE-type containing 1)
- VRK1 (VRK serine/threonine kinase 1)
- ARSL (arylsulfatase L)
- B3GALT6 (beta-1,3-galactosyltransferase 6)
- NECAB3 (N-terminal EF-hand calcium binding protein 3)
- GOLGA2 (golgin A2)
- GOLGA3 (golgin A3)
- PLK3 (polo like kinase 3)
- GOLIM4 (golgi integral membrane protein 4)
- COG2 (component of oligomeric golgi complex 2)
- GOLPH3 (golgi phosphoprotein 3)
- B4GALT7 (beta-1,4-galactosyltransferase 7)
- HID1 (HID1 domain containing)
- ABO (ABO, alpha 1-3-N-acetylgalactosaminyltransferase and alpha 1-3-galactosyltransferase)
- HACE1 (HECT domain and ankyrin repeat containing E3 ubiquitin protein ligase 1)
- ST3GAL4 (ST3 beta-galactoside alpha-2,3-sialyltransferase 4)
- FUT2 (fucosyltransferase 2 (H blood group))
- RAB27B (RAB27B, member RAS oncogene family)
- RAB30 (RAB30, member RAS oncogene family)
- GPHRA (golgi pH regulator A)
- GPHRB (golgi pH regulator B)
- YIPF5 (Yip1 domain family member 5)
- APH1A (aph-1A gamma-secretase subunit)
- GCNT1 (glucosaminyl (N-acetyl) transferase 1)
- ST3GAL1 (ST3 beta-galactoside alpha-2,3-sialyltransferase 1)
- TMBIM4 (transmembrane BAX inhibitor motif containing 4)
- B4GALT3 (beta-1,4-galactosyltransferase 3)
- B4GALT1 (beta-1,4-galactosyltransferase 1)
- ST3GAL3 (ST3 beta-galactoside alpha-2,3-sialyltransferase 3)
- B4GALT5 (beta-1,4-galactosyltransferase 5)
- ASAP2 (ArfGAP with SH3 domain, ankyrin repeat and PH domain 2)
- ST6GAL1 (ST6 beta-galactoside alpha-2,6-sialyltransferase 1)
- B4GALT4 (beta-1,4-galactosyltransferase 4)
- TMED2 (transmembrane p24 trafficking protein 2)
- B4GALT2 (beta-1,4-galactosyltransferase 2)
- GGTA1P
- SORL1 (sortilin related receptor 1)
- RAB34 (RAB34, member RAS oncogene family)
- GOLGA7 (golgin A7)
- OCRL (OCRL inositol polyphosphate-5-phosphatase)
- LLGL1 (LLGL scribble cell polarity complex component 1)
- TRAPPC4 (trafficking protein particle complex subunit 4)
- TMEM59 (transmembrane protein 59)
- GOLGB1 (golgin B1)
- HLA-A (major histocompatibility complex, class I, A)
- ATL1 (atlastin GTPase 1)
- AP4M1 (adaptor related protein complex 4 subunit mu 1)
- GALNT2 (polypeptide N-acetylgalactosaminyltransferase 2)
- LPCAT2 (lysophosphatidylcholine acyltransferase 2)
- USO1 (USO1 vesicle transport factor)
- CSGALNACT2 (chondroitin sulfate N-acetylgalactosaminyltransferase 2)
- CHPF (chondroitin polymerizing factor)
- B4GALNT4 (beta-1,4-N-acetyl-galactosaminyltransferase 4)
- CSGALNACT1 (chondroitin sulfate N-acetylgalactosaminyltransferase 1)
- SMPD3 (sphingomyelin phosphodiesterase 3)
- CHSY3 (chondroitin sulfate synthase 3)
- CHSY1 (chondroitin sulfate synthase 1)
- B4GALNT3 (beta-1,4-N-acetyl-galactosaminyltransferase 3)
- GOSR2 (golgi SNAP receptor complex member 2)
- MBTPS1 (membrane bound transcription factor peptidase, site 1)
- BET1 (Bet1 golgi vesicular membrane trafficking protein)
- CIT (citron rho-interacting serine/threonine kinase)
- MGAT2 (alpha-1,6-mannosyl-glycoprotein 2-beta-N-acetylglucosaminyltransferase)
- CHPF2 (chondroitin polymerizing factor 2)
- ACP3 (acid phosphatase 3)
- FUT8 (fucosyltransferase 8)
- GBF1 (golgi brefeldin A resistant guanine nucleotide exchange factor 1)
- BET1L (Bet1 golgi vesicular membrane trafficking protein like)
